PMC5445595 F3
Homo sapiens, Enrichr library PFOCR Pathways 2023

Study: PMC5445595
Set type: genes read from a pathway figure of a published paper
Resource: https://pfocr.wikipathways.org/

Genes (21):
TP53 RORC FASLG PERP TRP53INP1 IL22 UTS2 PPARG IL3 IGSF6 IL22B LRRC32 IRF4 IL6 IL32 TP53INP1 EOMES FAS GATA4 IRF8 TNF
